# VEXAS syndrome

Organism: Drosophila melanogaster
Source: Alliance of Genome Resources disease annotations
Evidence codes: IEA electronic annotation

A syndrome that is characterized by blood clots in veins, recurrent fevers, pulmonary abnormalities and vacuoles in myeloid cells and that has material basis in mutation in the UBA1 gene on chromosome Xp11.

Associated genes (1):
- Uba1 (Ubiquitin activating enzyme 1): implicated via orthology, IEA based on UBA1 (Hsa)

Identifier: DOID:0080828
Synonyms: vacuoles, E1 enzyme, X-linked, autoinflammatory and somatic syndrome; VEXAS
Parent terms: is a X-linked monogenic disease; is a syndrome; is a autoimmune disease
